LS180
Homo sapiens, Harmonizome dataset CCLE Cell Line Gene Expression Profiles

Human, Caucasian, colon, adenocarcinoma, colorectal, cell line. Morphology: epithelial; Species: human, Caucasian female 58 year old; Tissue: colon; Tumor: adenocarcinoma, colorectal. (BRENDA Tissue and Enzyme Source Ontology, BTO_0001609)

Set type: cell line
Association: gene-cell line associations by differential expression of gene across cell lines
Measurement: gene expression by microarray

High expression (174):
CES3, MYH13, CCDC196, CSTF2, GIPC2, EPHB3, SLC28A2, MYH4, LOC113230, MT1G, MRPL16, PTGDR, MUC6, MLEC, FUT3, CASP6, SLC12A2, SUPT4H1, PIGR, XKRX, MYH1, FUT6, FFAR4, ARHGAP44, DPEP1,
MYH8, OR51E1, TUBAL3, CYP4F2, APEH, TRABD2A, GPA33, TNS4, AIFM3, IL33, IGFL2, LOC100506125, ZG16, ASCL2, GSTK1, RETNLB, NKX2-3, NXPE1, FAM3D, SLC6A20, EPHB2, FAIM2, ST6GALNAC1, ASB4, VDR,
KCNRG, PHGR1, ABHD12B, PLA2G2A, FCAMR, TMEM35A, ATOH1, LRRC75A, NOS3, RABL6, TTPA, SLCO1B3, PEX7, SAMD5, NOXO1, NOX1, C9orf152, ECT2, ALDH1B1, TRPM2, MUC5B, RIPK3, TRIM54, GGT6, AP2B1,
EPHA1, MUC2, EN1, ZDHHC6, DEFA6, FCGBP, UBXN10, UGT2B15, ZNF511, SOD3, AAA1, LOC100505938, GLCE, GCAT, MUC5AC, KCNQ1, RAMP1, GMDS, KRT75, TTC19, GTF2A2, ALDH1L1, LOC100652770, GCC2, RASL11A,
IL20RA, TPRN, BBS2, FAM131B, CTNNB1, KCNV1, LGALS4, ETS2, MTRES1, MRPL50, REG4, CMTR2, HIBCH, TRIM2, CYP2J2, NRN1, COX18, CDC42EP5, ECHS1, SPINK4, PARM1, SLC5A1, PRR15L, TMEM52, MUC17,
HHLA2, ZDHHC3, RSPH1, CDX1, EHF, RPL31, CCDC170, HOTTIP, LGR5, KLK15, PCK1, PTPRB, PAH, SMIM20, CDX2, FAAH, KLK1, SLC25A21, MUC3A, DEGS2, SIAE, TAF7L, RPL22L1, BTC, ZSWIM5,
NRARP, TMEM54, PAQR8, STAMBPL1, ITPR2, FUOM, CLRN3, GPR35, LRRC19, CLCN3, NKD1, KIF9, TMEM144, TIMCC, CRB3, ANKRD22, STARD5, NPDC1, HCN1, LRP4, TXN, TMEM141, AXIN2, HOXA11-AS

Low expression (169):
POT1, CYP11A1, CBX6, GABRG2, CYLC1, MAP3K12, RGS19, FXR1, NPY1R, OGFRL1, SPINDOC, CDH9, MMRN1, ANKRD65, LONRF1, NCAM1, ZNF625, DPF1, C16orf54, SCN8A, CA6, TMEM108, RUSC2, IL10, KCNH3,
BPIFA3, BTN2A1, ABL2, LOC100505498, EPHX3, HS3ST3B1, DRC2, ZNF304, CRNDE, RDX, EMX1, DMXL2, FGF5, SPATA31F1, DEGS1, LHCGR, UHMK1, APCS, PDPN, EFCAB6, NFE2L1, LOC100506790, KRT72, BAX, CTRL,
FBXO15, VN1R1, C5orf47, NRDC, WDTC1, RBMS1, SPECC1, CIMIP6, DNAJC18, UVRAG-DT, TCEAL7, ZNF512B, SOX6, FAM162B, PLD4, BTN2A2, LOC100506844, TXNDC9, CUTC, CR1, SOAT1, PRR11, TRPV5, VSTM4, RASGEF1C,
AIM2, ZNF10, HMGCLL1, CHST14, CNPY1, PDE3A, DNAAF9, SMAP1, MMP16, RHNO1, TMPRSS15, CPNE2, LOC728485, SEZ6, NHLH1, NKX2-2, MYH10, ADGRF1, PABPC4L, AVPR1A, ZBTB10, DBN1, C2orf81, CYP2W1, C10orf90,
IK, ADAM28, DACT3, GIP, C9orf50, NTF3, CDR1, ZNF140, F13B, CCT8L2, CPAMD8, GAB1, MYO5A, RRAGC, STARD3NL, HYLS1, RAD21L1, SLC4A9, CAPN14, SMC1B, SPAG16, MYO15A, VPS9D1, IGHV3-23, ZNF605,
FMR1NB, APH1B, HTR7, TAF1B, TMEM277P, C3orf80, SEC14L4, APOL2, THSD7A, CYTH4, ZDHHC19, RAB3GAP2, CEP85L, NXPE3, MAP7D1, TNF, PRR29, TOGARAM1, KRTAP9-9, QKI, LHX3, TEX15, PLA2G7, ZNF548, SLC15A1,
GPHA2, RASL11B, PBX3, SCN2A, CNBP, SP7, GPN1, PAX2, IRAG1, HTR1E, TMEM71, ZMAT1, WDR54, DIP2C, MARCHF4, ITIH6, ZNF470, GSC2, SGCE
